Organism: Homo sapiens
Source: DISEASES (Jensen lab), knowledge channel; confidence from 1 to 5

Genes annotated directly (2):
- GRHL3 (grainyhead like transcription factor 3): confidence 5, MedlinePlus
- IRF6 (interferon regulatory factor 6): confidence 5, MedlinePlus

Term: Van der Woude syndrome
A syndrome characterized by the combination of lower lip pits, cleft lip with or without cleft palate and cleft palate alone.
Identifier: DOID:0060239
Synonyms: Cleft lip and-or palate with mucous cysts of lower lip; Lip pit syndrome; LPS; PIT; VDWS
Parent terms: is a syndrome; is a cleft palate; is a Cysts; is a Multiple Abnormalities; is a cleft lip
